chromo shadow domain binding
Gallus gallus, Gene Ontology annotations

Binding to a chromo shadow domain, a protein domain that is distantly related, and found in association with, the chromo domain.

Identifier: GO:0070087
Synonyms: chromoshadow domain binding
Parent terms: is a protein domain specific binding
Aspect: molecular function
Evidence codes: IEA electronic annotation

Genes annotated directly: enables, IEA (4):
ATRX CHAF1A LBR TRIM28
